negative regulation of cell division
Mus musculus, Gene Ontology annotations

Any process that stops, prevents, or reduces the frequency, rate or extent of cell division.

Identifier: GO:0051782
Synonyms: down regulation of cell division; down-regulation of cell division; downregulation of cell division
Parent terms: is a negative regulation of cellular process; is a regulation of cell division
Regulates: negatively regulates cell division
Child terms with annotated genes: negative regulation of cytokinesis (7); negative regulation of asymmetric cell division (1)
Aspect: biological process
Evidence codes: IEA electronic annotation; IMP mutant phenotype; ISO sequence orthology; ISS sequence or structural similarity

Genes annotated directly (7):
- Blm (Bloom syndrome, RecQ like helicase): involved in, ISO
- Gpr15lg (G protein coupled receptor 15 ligand): involved in, IEA; ISO
- Intu (inturned planar cell polarity protein): acts upstream of or within, IMP (negatively regulates cell division) PMID:22935613
- Myc (Myc proto-oncogene, bHLH transcription factor): involved in, ISS; ISO
- Ptch1 (patched 1): involved in, IMP PMID:11331587
- Susd2 (sushi domain containing 2): involved in, IEA; ISO
- Txnip (thioredoxin interacting protein): involved in, ISS; IEA; ISO

Further genes annotated to more specific terms (8):
- Chmp4c (charged multivesicular body protein 4C)
- Aurkb (aurora kinase B)
- E2f7 (E2F transcription factor 7)
- Zfyve19 (zinc finger, FYVE domain containing 19)
- Aspm (abnormal spindle microtubule assembly)
- Vps4a (vacuolar protein sorting 4A)
- E2f8 (E2F transcription factor 8)
- Tex14 (testis expressed gene 14 intercellular bridge forming factor)
